Organism: Mus musculus
Source: miEAA, NPInter precursor

microRNAs (1):
mmu-mir-122

microRNA set: NONMMUG013979
